Set: protein ubiquitination (GO:0016567)
Species: Saccharomyces cerevisiae
Database: YeastEnrichr library GO Biological Process 2018
Set type: genes annotated to a Gene Ontology biological process

Genes (66):
- CDC23 (anaphase promoting complex subunit CDC23)
- MMS2 (E2 ubiquitin-conjugating protein MMS2)
- UBA1 (E1 ubiquitin-activating protein UBA1)
- CDC16 (anaphase promoting complex subunit CDC16)
- PEP5 (tethering complex subunit PEP5)
- UBS1 (Ubs1p)
- RAD18 (E3 ubiquitin-protein ligase RAD18)
- MPE1 (cleavage polyadenylation factor subunit MPE1)
- DEF1 (DNA damage-responsive RNA polymerase-degradation factor DEF1)
- APC4 (anaphase promoting complex subunit 4)
- APC2 (anaphase promoting complex subunit 2)
- RAD6 (E2 ubiquitin-conjugating protein RAD6)
- NOT5 (CCR4-NOT core subunit NOT5)
- UBC1 (E2 ubiquitin-conjugating protein UBC1)
- MND2 (Mnd2p)
- RFA1 (replication factor A subunit protein RFA1)
- NAM7 (ATP-dependent RNA helicase NAM7)
- CDC26 (anaphase promoting complex subunit CDC26)
- GPB1 (Gpb1p)
- UBC13 (E2 ubiquitin-conjugating protein UBC13)
- SSA1 (Hsp70 family ATPase SSA1)
- SLX5 (SUMO-targeted ubiquitin ligase complex subunit SLX5)
- PEX10 (ubiquitin-protein ligase peroxin 10)
- PEX4 (E2 ubiquitin-protein ligase peroxin 4)
- UBI4 (ubiquitin)
- RFA2 (Rfa2p)
- RPL40A (ubiquitin-60S ribosomal protein eL40 RPL40A fusion protein)
- UBC11 (putative E2 ubiquitin-protein ligase UBC11)
- PEX2 (ubiquitin-protein ligase peroxin 2)
- GRR1 (SCF ubiquitin ligase complex subunit GRR1)
- ITT1 (RBR-type E3 ubiquitin transferase)
- UBR2 (putative ubiquitin-protein ligase UBR2)
- UBC5 (E2 ubiquitin-conjugating protein UBC5)
- BUL2 (ubiquitin-ubiquitin ligase BUL2)
- DIA2 (DNA-binding SCF ubiquitin ligase subunit DIA2)
- HRD1 (E3 ubiquitin-protein ligase HRD1)
- UBR1 (E3 ubiquitin-protein ligase UBR1)
- CDC4 (SCF ubiquitin ligase complex subunit CDC4)
- UFD4 (putative ubiquitin-protein ligase UFD4)
- LGE1 (Lge1p)
- BUL1 (ubiquitin-ubiquitin ligase BUL1)
- UBC4 (E2 ubiquitin-conjugating protein UBC4)
- MOT2 (CCR4-NOT core ubiquitin-protein ligase subunit MOT2)
- RPS31 (ubiquitin-40S ribosomal protein eS31 RPS31 fusion protein)
- CDC36 (CCR4-NOT core subunit CDC36)
- APC1 (anaphase promoting complex subunit 1)
- DMA2 (ubiquitin-conjugating protein DMA2)
- PEX12 (ubiquitin-protein ligase peroxin 12)
- UPF3 (Upf3p)
- BSC5 (Bsc5p)
- RPL40B (ubiquitin-60S ribosomal protein eL40 RPL40B fusion protein)
- SLX8 (SUMO-targeted ubiquitin ligase complex subunit SLX8)
- CDC27 (anaphase promoting complex subunit CDC27)
- RFA3 (Rfa3p)
- RAD5 (DNA helicase RAD5)
- APC11 (anaphase promoting complex subunit 11)
- DMA1 (ubiquitin-conjugating protein DMA1)
- SWM1 (Swm1p)
- PIB1 (phosphatidylinositol-3-phosphate-binding ubiquitin-protein ligase)
- RKR1 (ubiquitin-protein ligase RKR1)
- CDC34 (SCF E2 ubiquitin-protein ligase catalytic subunit CDC34)
- SNT2 (DNA-binding E3 ubiquitin-protein ligase SNT2)
- UBC6 (E2 ubiquitin-conjugating protein UBC6)
- RSP5 (NEDD4 family E3 ubiquitin-protein ligase)
- YNR068C (uncharacterized protein)
- HRT1 (SCF ubiquitin ligase complex subunit HRT1)
